Organism: Mus musculus
Source: Mouse Genome Informatics, Mammalian Phenotype annotations of single-gene genotypes

Genes whose perturbation gives this phenotype (2):
- Ppp1r3c (protein phosphatase 1, regulatory subunit 3C): Ppp1r3c<tm1Ars>/Ppp1r3c<+> PMID:12727934
- Ppp1r3g (protein phosphatase 1, regulatory subunit 3G): Ppp1r3g<tm1Nju>/Ppp1r3g<tm1Nju> PMID:27815211

Phenotype: decreased adipose tissue glycogen level
less than the normal concentration of a readily converted carbohydrate reserve in adipose tissue
Identifier: MP:0030994
Synonyms: decreased fat tissue glycogen level; reduced adipose tissue glycogen level
Parent terms: is a decreased glycogen level; is a abnormal adipose tissue glycogen level
